LI7 LIVER
Homo sapiens, Enrichr library Cancer Cell Line Encyclopedia

Set type: genes highly expressed in a cancer cell line relative to other lines
Resource: https://portals.broadinstitute.org/ccle/home

Genes (131):
A1CF, ABCA8, ACE2, ADAM28, ADAMTS9, ADGRG2, ADGRV1, AGT, AGTR1, AKR1C4, ALB, ALDH1A2, AMBP, ANXA13, APOH, ARSL, ART4, ASPA, ASPNAT, BAAT, BHMT2, BPIFB4, C5, CA4, CCNJL,
CLTRN, CPA2, CTNND2, CYP2B6, DAPK2, DEFB1, EDARADD, ERICH5, F5, FADD, FAT3, FFAR4, FGF3, FGF4, FGL1, FLRT1, FRMPD4, FRZB, GALR2, GC, GRM1, HABP2, HGD, HNF1A, HSD17B2,
ITIH2, KCND1, LGALS2, LIN7A, LINC00261, LINC02905, LIPC, LOC100292680, LOC100505985, LOC100507162, MAB21L2, MAOB, MGC2752, MTTP, MYRF, NAT8, NPC1L1, NPY6RP, NR0B2, NR1H4, NR2E1, NR5A2, NRG3, ONECUT1, PAK5,
PAPLN, PAQR9, PCDHA2, PCDHA6, PCDHB18P, PCDHB8, PF4, PF4V1, PLCXD3, PLEKHH2, PRDM6, PRODH2, PTCHD1, RARRES2, RASSF9, RBP4, REN, RERG, RGN, ROR2, SCN1B, SCTR, SERPINA6, SGK2, SHISA3,
SLC17A4, SLC19A3, SLC3A1, SLC4A4, SLC51B, SLC6A19, SMOC1, SNCAIP, SPINK1, SPX, SUCNR1, SULT1C2, SYTL5, TCF21, TINAG, TM4SF20, TM4SF4, TMEM37, TMEM86B, TRPC3, TTLL6, TYRO3, UGT1A6, UGT2A3, UGT2B4,
VCAM1, VSIG1, VTN, WDR72, XIRP2, ZNF225
